Gene set: Hashimoto's encephalitis
Species: Homo sapiens
Database: Enrichr library Rare Diseases GeneRIF ARCHS4 Predictions
Set type: genes associated with a disease
Resource: https://www.ncbi.nlm.nih.gov/gene/about-generif

Genes (200):
GABBR1, PAH, KCNJ10, SERPINA11, DLGAP1, TNIP3, COX4I1P1, PPP2R2B, AMER2, APLP1, CPN2, P2RX7, APBA2, SLC13A5, SLC1A3, SERPINF2, SOD2, FTCD, TAFA5, FFAR3, SDS, HEPN1, AMBP, KIF5A, RBM17P2,
PON1, SPARCL1, ETNPPL, RP11-298A10.1, ATP1B2, SNAP91, GCKR, CICP19, PIPOX, AGT, ZNF562, TTYH2, IL27, HPCAL4, CYP2D6, FXYD6, MST1, APOM, RGN, ADCY8, C2, RP4-738P11.4, HTR5A, NDRG2, GFAP,
HSD17B6, F11, RAPGEF4, SLC1A2, VWC2, FCAMR, C8B, CYP4A11, ITIH1, TAT, MAOB, FMNL2, GNRH1, MMP20, GCNT2P1, GABRA6, MAP1B, C4A, SERPINC1, RP11-641C17.4, SLC26A5, SEPTIN4, SERPINA4, SCD5, ASGR2,
APOH, MAT1A, DAO, C5, PHYHIPL, SLC6A1, TRAF1, SLC22A7, CADM2, RP11-487I5.4, ACOD1, CICP6, ALDH4A1, F7, F2, ADH4, MAN1A2P1, CALM1, CEP78, ASGR1, RP11-420J11.1, AHSG, GPR37L1, PLEKHB1, NLGN3,
CTNND2, B3GAT1, MST1P2, FEZ1, ABAT, DTNA, RP11-1148O4.1, ADCYAP1R1, GPRC5B, SAA4, GNAO1, TP53INP2, GJB1, NRXN2, SFXN5, FGL1, NIM1K, ITIH2, PMP2, ORM2, FRRS1L, ADH1A, SLC25A18, BAALC, UGT2B10,
KNG1, MARK2P8, ATP1A2, DAAM2, GPM6B, SLC38A3, SYT11, CNGA1, FGF1, CPN1, ALB, TNF, ELOVL2, MTURN, TF, PSD2, SGCD, APBB1, DPYS, SLAMF1, NDRG4, C8A, AWAT1, AGXT, VTN,
ARHGEF10L, XXBAC-BPG116M5.17, SERPIND1, RP11-747H7.1, A1BG, ALDH1L1, ARNT2, IL1RN, ICAM1, TMCC3, PLG, S100B, APOC2, DUXAP1, APOA5, HPR, SLC22A17, CPB2, APOC4-APOC2, HPN, AC073135.8, ASS1P5, TRIM9, TMEM59L, OFD1P17,
ABCC6, TUBB8P1, HGFAC, PFKFB3, NCAM1, MASP2, TMOD2, CDC42EP3P1, OPN5, SLAMF7, ACSM2A, ACSL6, ITIH3, CKBP1, SOCS3, MAP2, OASL, NFASC, NIPAL4, C2orf72, PPP1R8P1, APOC1, PRODH2, MMP19, SLC22A1
